# negative regulation of protein metabolic process

Organism: Canis lupus familiaris
Source: Gene Ontology annotations
Aspect: biological process
Evidence codes: IEA electronic annotation

Any process that stops, prevents, or reduces the frequency, rate or extent of chemical reactions and pathways involving a protein.

Genes annotated directly: involved in, IEA (4):
APOE, EDN1, EDNRB, FMR1

Further genes annotated to more specific terms (224):
A0A8I3P1P7, A0A8I3RYR0, A0A8I3RYX2, ACOT8, ACP4, ADAM10, ADGRB1, AGO1, AGO2, AIDA, ALAD, APOD, AQP11, ATRAID, AZIN1, AZIN2, BACE2, BAG2, BAG5, BAG6, BANP, C8orf88, CALR, CAMLG, CAPRIN1,
CAV1, CBX4, CCAR2, CDK1, CDK5, CDK5RAP3, CEP78, CIRBP, CLU, CNOT1, CNOT10, CPEB1, CPEB2, CPEB3, CPEB4, CRTAP, CRY1, CRYAB, CSTA, CSTB, CTNNB1, CTSA, DAPK3, DAPL1, DCUN1D3,
DDRGK1, DDX6, DHX36, DMWD, DNAJA1, EGFR, EIF2AK3, EIF2S1, EIF3H, EIF4A3, EIF4EBP1, EIF4EBP2, EIF4EBP3, EIF4ENIF1, EIF4G1, ENC1, EPRS1, ERRFI1, F2, FBXO32, FHIT, FLCN, FRY, FSCB, FURIN,
FXYD1, GAS1, GGA3, GIGYF1, GIGYF2, GNL3L, GPS2, GRB7, GTPBP4, GZMB, HDAC6, HDAC8, HELZ, HFE, HHEX, HIPK2, IFRD2, IGF2BP1, IL10, ILF3, INHBB, INS, IREB2, ISG15, ITGAV,
ITM2B, ITM2C, KAT2A, KLHL40, KNG1, LARP1, LIMD1, LOC102154527, LOC119865231, LOC119878767, LOC479071, LRRK2, MAD2L2, MALSU1, MARCHF7, MDM4, MINAR1, MIR448, MRPL13, N4BP1, NANOS1, NANOS2, NANOS3, NOP53, NOS2,
NQO1, NUCLEOLIN, NXN, OGT, OPHN1, P3H1, PAIP2, PAIP2B, PARP16, PATL1, PATL2, PCIF1, PFDN2, PFDN5, PHB1, PHF20L1, PIN1, PLAA, PRG3, PRKCE, PRKCG, PRKDC, PRMT6, PRNP, PSEN1,
PSME3IP1, PSMF1, PTPN3, PURA, QKI, RELA, RGP1, RIC1, RIDA, RILP, RPL13A, RPL23, RPS3, RTN2, RTN4, SAMD4A, SAMD4B, SENP2, SERPINE1, SERPINF2, SESN2, SF3B3, SGTA, SH3RF2, SHFL,
SNCA, SNRNP70, SORL1, SPINK14, SPINK7, SPINK9, SPOPL, SRP9, STK33, STYX, SVBP, SVIP, SYNCRIP, THBS1, TIA1, TIMP1, TIMP2, TIMP3, TIMP4, TM4SF20, TMEM98, TNRC6A, TOB1, TPR, TRIM21,
TRIM44, TRIM71, TSPO, TTC36, U2AF2, UBXN1, UFSP2, USP14, USP25, USP38, USP4, USP5, USP8, VBP1, VPS28, VTN, WDR20, WNK1, WTIP, ZAR1, ZAR1L, ZFP36, ZFP36L1, ZFP36L2

Identifier: GO:0051248
Synonyms: down regulation of cellular protein metabolic process; down regulation of protein metabolic process; down-regulation of cellular protein metabolic process; down-regulation of protein metabolic process; downregulation of cellular protein metabolic process; downregulation of protein metabolic process
Parent terms: is a negative regulation of macromolecule metabolic process; is a regulation of protein metabolic process
Regulates: negatively regulates protein metabolic process
Child terms with annotated genes: negative regulation of translation (77); negative regulation of protein modification process (51); negative regulation of hepatocyte growth factor production (1); negative regulation of protein catabolic process (71); negative regulation of proteolysis (27); negative regulation of lipoprotein metabolic process (2); negative regulation of amyloid precursor protein catabolic process (9); negative regulation of glycoprotein metabolic process (5); negative regulation of protein maturation (8); negative regulation of amyloid fibril formation (6)
